ATF3 (activating transcription factor 3)
Homo sapiens, ChEA3 tissue library, circulatory

Content: genes co-expressed with the factor in samples of this tissue

Co-expressed genes (300):
AQP9, NR4A2, HCAR2, CCR5, CPVL, BIRC3, PLEK, FOS, PIK3R5, HLA-DRB1, IGHVII-30-43, SAT1, FTLP15, ISG20, DUSP2, TRGC1, MRNIP, IL2RG, TMEM176B, CCL20, FOSB, HLA-DRB3, CD8A, IL2RB, ZFAND2A,
CCRL2, ICAM4, TRBC1, RPS27P27, HLA-DRB5, RPS23P8, PRF1, FGR, TREM2, TRGC2, CXCL2, HLA-DRA, IGSF6, G0S2, BCL2A1, EOMES, CCL4, KLF6, RYBP, RP11-34P1.2, ID2, CXCL3, ALOX5AP, SLAMF7, FTLP5,
IRF8, FCER1G, EIF1B, APOC1P1, MS4A4A, BTG1, CTD-2062F14.2, IL18, CCL3, CCDC152, AP000687.1, TRAC, SIRT1, TIMM8BP2, GADD45G, B2M, CD52, CH17-8C20.5, MTND1P23, CCDC174, KMO, SLAMF1, CCL3L3, MAP1LC3B2, H3-3B,
ZCCHC10, PTPN7, KLF10, CTB-63M22.1, SELENOK, NFKBIA, C1QA, CD53, LTA, FTLP8, GPR84, HCST, EPC1, PMAIP1, IL23A, CD69, CHURC1-FNTB, RP11-347J14.4, CA2, LCK, TBX21, EGR1, HCAR3, CTD-2027G2.1, MNDA,
TRAF1, RGS17P1, CXCL8, CXCL16, AL691477.1, RSRC2, MAP3K8, LILRB4, SGPP2, TYROBP, CCR7, PLAUR, AC092933.4, HLA-DPA1, TIGIT, ITGAX, GZMH, GPR171, GADD45B, HLA-DMA, NFKB1, RBM48, LY86, LY96, CFHR1,
GMPSP1, NAMPTP1, ELF1, NACA3P, ARID4B, RPL3P4, HLA-DPB1, THEMIS, STX11, HSPE1P4, RPL36AL, AC007881.4, ZRSR2, CD83, TMEM52B, RP11-157G21.2, CWC25, TNFSF8, CTSS, APOBEC3H, LGALS2, TMEM70, OSER1, PCDHGA10, TRAT1,
RP11-692N5.2, TRAPPC2B, HSPA6, PPP1R15A, UBE2D1, GPR183, CST7, GMFG, PRDM1, MMP19, AK6, IL1RN, ERICH1, FTLP14, CH17-472G23.2, RCSD1, PLBD1, ATP5F1EP2, CASP1, RP11-566K19.12, MTCO2P2, KRT10, ITGAL, CYLD, AC074019.2,
EVI2B, S100A9, GGTA1P, HMGB1P3, FTLP2, HLA-DRB6, UTS2, APOC1, RPS14P8, MTCO1P40, RNMT, NBPF19, IFRD1, CCDC59, PLA2G7, PILRA, ITGAM, PADI4, APBB1IP, SAMSN1, BEND2, HSPE1P3, SH2D1A, MAP4K1, FTH1P10,
SDS, CDH18, COXFA4L3, AIF1, RP11-134F2.7, IFI30, LCP2, ZNF267, FGD3, RP11-154D3.1, GCH1, SNX10, ABCB5, SEMA4A, FCGR2A, CLEC2B, KLRB1, COX17P1, ZNG1B, ARAP2, TRPM2, ARHGAP9, NLRP3, SEC62, ELOC,
TDP2, CD300LB, OR7E94P, RASSF5, TNFSF14, TRBC2, CSRNP1, APOC2, MGC2752, XCL2, MED15P9, FTH1P4, GTF2IRD1P1, SELENOS, AC004813.1, CD74, RP11-606M12.1, WTAP, TAGAP, TIFA, RNASET2, CAMTA1, GPR132, MMP9, AC006978.6,
PTPN6, RP11-546B8.3, HSPE1P7, NBPF9, AC009302.2, PRPF38B, RP11-40C6.2, NINJ1, RNF13, UBBP4, OSM, RP11-569A2.2, JAKMIP2, SPP1, HES1, CLEC2D, CCNL1, GCHFR, ZNF331, PIGH, PRMT9, HAVCR2, APOE, RGS13, CD300A,
CXCR3, ZFP36, TXNP1, CD3D, LEKR1, DNTTIP2, THUMPD2, NELL2, MED4, SLAMF6, CCL5, BICDL1, ST18, GGNBP2, PNRC1, ATP2B1, RP11-331G2.6, LAIR1, AOAH, IL2RA, RP11-434J24.2, LRRC69, FOLR2, FAM153A, DDIT3
